microRNA set: fat pad development
Species: Homo sapiens
Database: miEAA, miRPathDB GO Biological process mature

microRNAs (2):
hsa-miR-181b-5p hsa-miR-382-5p
